Organism: Mus musculus
Source: miEAA, Cellular miRNAome Highly expressed mature

microRNAs (10):
- mmu-miR-181a-5p
- mmu-miR-22-3p
- mmu-miR-99b-5p
- mmu-let-7c-5p
- mmu-miR-27a-3p
- mmu-miR-26a-5p
- mmu-miR-21a-5p
- mmu-miR-127-3p
- mmu-miR-92a-3p
- mmu-let-7f-5p

microRNA set: Highly expressed in Amniotic epithelial cell
